# regulation of organ growth

Organism: Homo sapiens
Source: miEAA, miRPathDB GO Biological process mature

microRNAs (42):
hsa-miR-19a-3p hsa-miR-141-3p hsa-miR-668-3p hsa-miR-101-3p hsa-miR-138-5p hsa-let-7c-5p hsa-miR-296-5p hsa-miR-130b-3p hsa-miR-494-3p hsa-miR-133b hsa-miR-184 hsa-miR-429 hsa-miR-181c-5p hsa-miR-140-5p hsa-miR-196b-5p hsa-miR-181a-5p hsa-miR-144-3p hsa-miR-205-5p hsa-miR-128-3p hsa-miR-943 hsa-miR-451a hsa-miR-518c-3p hsa-miR-204-5p hsa-miR-499a-3p hsa-miR-130a-3p
hsa-miR-199a-3p hsa-miR-495-3p hsa-miR-378a-3p hsa-miR-497-5p hsa-miR-199a-5p hsa-miR-200a-3p hsa-miR-214-3p hsa-miR-206 hsa-miR-7159-5p hsa-miR-200b-3p hsa-miR-424-5p hsa-miR-4638-3p hsa-miR-22-3p hsa-miR-200c-3p hsa-miR-135a-5p hsa-miR-21-5p hsa-miR-27a-3p
